GO term: L-xylulokinase activity
Species: Escherichia coli K-12
Database: Gene Ontology annotations
Description: Catalysis of the reaction: ATP + L-xylulose = ADP + L-xylulose 5-phosphate.
Identifier: GO:0008744
Parent terms: is a carbohydrate kinase activity
Aspect: molecular function
Evidence codes: EXP inferred from experiment; IDA direct assay; IEA electronic annotation

Genes annotated directly (1):
- lyxK (L-xylulose kinase): enables, EXP PMID:11741871; IDA PMID:7961955; IEA
